Organism: Homo sapiens
Source: Harmonizome dataset GO Molecular Function Annotations 2015
Set type: molecular function

Genes (9):
TYMS, SLC19A1, FOLR3, FTCD, FOLR1, GNMT, FOLR2, SLC46A1, IZUMO1R

Gene list: folic acid binding
Interacting selectively and non-covalently with folic acid, pteroylglutamic acid. Folic acid is widely distributed as a member of the vitamin B complex and is essential for the synthesis of purine and pyrimidines. (Gene Ontology, GO_0005542)
Link: http://amigo.geneontology.org/amigo/term/GO:0005542
